# RHOU

Organism: Homo sapiens
Source: miEAA, NPInter mature

microRNAs (64):
hsa-miR-101-3p, hsa-miR-1200, hsa-miR-124-3p, hsa-miR-129-5p, hsa-miR-1297, hsa-miR-134-5p, hsa-miR-140-3p, hsa-miR-143-3p, hsa-miR-149-3p, hsa-miR-185-3p, hsa-miR-2052, hsa-miR-2053, hsa-miR-2116-3p, hsa-miR-221-3p, hsa-miR-26a-2-3p, hsa-miR-26b-3p, hsa-miR-302a-3p, hsa-miR-3064-3p, hsa-miR-30a-3p, hsa-miR-30b-3p, hsa-miR-30c-1-3p, hsa-miR-30d-3p, hsa-miR-3118, hsa-miR-3157-5p, hsa-miR-3163,
hsa-miR-3164, hsa-miR-339-5p, hsa-miR-33a-3p, hsa-miR-340-3p, hsa-miR-34b-3p, hsa-miR-4272, hsa-miR-4286, hsa-miR-4306, hsa-miR-4328, hsa-miR-449c-3p, hsa-miR-466, hsa-miR-488-3p, hsa-miR-490-3p, hsa-miR-495-3p, hsa-miR-501-3p, hsa-miR-502-5p, hsa-miR-505-3p, hsa-miR-506-3p, hsa-miR-516b-3p, hsa-miR-519a-3p, hsa-miR-519b-3p, hsa-miR-519c-3p, hsa-miR-543, hsa-miR-548a-3p, hsa-miR-548e-3p,
hsa-miR-548f-3p, hsa-miR-548p, hsa-miR-552-3p, hsa-miR-562, hsa-miR-568, hsa-miR-569, hsa-miR-570-3p, hsa-miR-592, hsa-miR-593-3p, hsa-miR-6504-3p, hsa-miR-653-5p, hsa-miR-767-3p, hsa-miR-876-3p, hsa-miR-9-3p
